GO term: regulation of gastrulation
Species: Danio rerio
Database: Gene Ontology annotations
Description: Any process that modulates the rate or extent of gastrulation. Gastrulation is the complex and coordinated series of cellular movements that occurs at the end of cleavage during embryonic development of most animals.
Identifier: GO:0010470
Parent terms: is a regulation of anatomical structure morphogenesis; is a regulation of embryonic development
Regulates: regulates gastrulation
Child terms with annotated genes: positive regulation of gastrulation (3)
Aspect: biological process
Evidence codes: IGI genetic interaction; IMP mutant phenotype

Genes annotated directly (2):
- zeb1a (zinc finger E-box binding homeobox 1a): acts upstream of or within, IGI with ZFIN:ZDB-MRPHLNO-130801-1, ZFIN:ZDB-MRPHLNO-130801-2 PMID:23667256
- znf281b (zinc finger protein 281b): acts upstream of or within, IMP PMID:39302832

Further genes annotated to more specific terms (3):
rack1, tenm4, lhx1a
